# Carcinoma of bladder

Organism: Homo sapiens
Source: DisGeNET, curated associations
Class: Neoplastic Process

Associated genes (18):
- HRAS (HRas proto-oncogene, GTPase): score 0.70; CGI, UNIPROT; 0 papers
- FGFR3 (fibroblast growth factor receptor 3): score 0.50; CGI; 0 papers
- ERCC2 (ERCC excision repair 2, TFIIH core complex helicase subunit): score 0.40; CGI; 0 papers
- MTOR (mechanistic target of rapamycin kinase): score 0.40; CGI; 0 papers
- TSC1 (TSC complex subunit 1): score 0.40; CGI; 0 papers
- ATM (ATM serine/threonine kinase): score 0.39; CGI; 0 papers
- NOTCH1 (notch receptor 1): score 0.37; CGI; 0 papers
- KDM6A (lysine demethylase 6A): score 0.36; CGI; 0 papers
- STAG2 (STAG2 cohesin complex component): score 0.36; CGI; 0 papers
- ERBB3 (erb-b2 receptor tyrosine kinase 3): score 0.34; CGI; 0 papers
- NOTCH2 (notch receptor 2): score 0.33; CGI; 0 papers
- MDM4 (MDM4 regulator of p53): score 0.32; CGI; 0 papers
- RB1 (RB transcriptional corepressor 1): score 0.31; CGI; 0 papers
- EPHA4 (EPH receptor A4): score 0.30; UNIPROT; 0 papers
- FANCC (FA complementation group C): score 0.30; CGI; 0 papers
- TTN (titin): score 0.30; UNIPROT; 0 papers
- TBL1XR1 (TBL1X/Y related 1): score 0.30; CGI; 0 papers
- PEAK1 (pseudopodium enriched atypical kinase 1): score 0.30; UNIPROT; 0 papers

UMLS: C0699885
